# insulin receptor substrate binding

Organism: Danio rerio
Source: Gene Ontology annotations
Aspect: molecular function
Evidence codes: IEA electronic annotation

Binding to an insulin receptor substrate (IRS) protein, an adaptor protein that bind to the transphosphorylated insulin and insulin-like growth factor receptors, are themselves phosphorylated and in turn recruit SH2 domain-containing signaling molecules to form a productive signaling complex.

Genes annotated directly (3):
- insra (insulin receptor a): enables, IEA
- igf1ra (insulin like growth factor 1a receptor): enables, IEA
- igf1rb (insulin like growth factor 1b receptor): enables, IEA

Identifier: GO:0043560
Synonyms: insulin receptor substrate [protein] binding; IRS [protein] binding; IRS binding
Parent terms: is a protein binding
